# GOBP_POLAR_BODY_EXTRUSION_AFTER_MEIOTIC_DIVISIONS

Organism: Mus musculus
Source: MSigDB 2026.2.Mm, GO biological process

polar body extrusion after meiotic divisions

Members (9):
Washc1, Spire2, Orc4, Mei1, Spire1, Washc5, Fmn2, Cenpv, Plk1

Exact source: GO:0040038
